Disease: Simple Partial Status Epilepticus
Species: Homo sapiens
Database: DisGeNET, curated associations
UMLS: C0751524
Class: Disease or Syndrome

Associated genes (67):
- ANK3 (ankyrin 3): score 0.30; CTD; 1 papers
- AQP4 (aquaporin 4): score 0.30; CTD; 1 papers
- ATP2A2 (ATPase sarcoplasmic/endoplasmic reticulum Ca2+ transporting 2): score 0.30; CTD; 1 papers
- BDNF (brain derived neurotrophic factor): score 0.30; CTD; 2 papers
- CASP1 (caspase 1): score 0.30; CTD; 1 papers
- CASP3 (caspase 3): score 0.30; CTD; 2 papers
- CASP8 (caspase 8): score 0.30; CTD; 1 papers
- CAT (catalase): score 0.30; CTD; 4 papers
- CD40 (CD40 molecule): score 0.30; CTD; 1 papers
- CDH2 (cadherin 2): score 0.30; CTD; 1 papers
- CCR3 (C-C motif chemokine receptor 3): score 0.30; CTD; 1 papers
- CCR7 (C-C motif chemokine receptor 7): score 0.30; CTD; 1 papers
- CCR8 (C-C motif chemokine receptor 8): score 0.30; CTD; 1 papers
- ABCC2 (ATP binding cassette subfamily C member 2): score 0.30; CTD; 1 papers
- CNR1 (cannabinoid receptor 1): score 0.30; CTD; 1 papers
- CRH (corticotropin releasing hormone): score 0.30; CTD; 1 papers
- DMD (dystrophin): score 0.30; CTD; 1 papers
- EIF2S1 (eukaryotic translation initiation factor 2 subunit alpha): score 0.30; CTD; 1 papers
- EPO (erythropoietin): score 0.30; CTD; 2 papers
- PTK2B (protein tyrosine kinase 2 beta): score 0.30; CTD; 1 papers
- FOS (Fos proto-oncogene, AP-1 transcription factor subunit): score 0.30; CTD; 4 papers
- GAP43 (growth associated protein 43): score 0.30; CTD; 1 papers
- GDNF (glial cell derived neurotrophic factor): score 0.30; CTD; 2 papers
- CCR10 (C-C motif chemokine receptor 10): score 0.30; CTD; 1 papers
- GRIA2 (glutamate ionotropic receptor AMPA type subunit 2): score 0.30; CTD; 1 papers
- GRM1 (glutamate metabotropic receptor 1): score 0.30; CTD; 2 papers
- GRM5 (glutamate metabotropic receptor 5): score 0.30; CTD; 2 papers
- HMOX1 (heme oxygenase 1): score 0.30; CTD; 1 papers
- HSPB1 (heat shock protein family B (small) member 1): score 0.30; CTD; 1 papers
- IL1RN (interleukin 1 receptor antagonist): score 0.30; CTD; 1 papers
- JUN (Jun proto-oncogene, AP-1 transcription factor subunit): score 0.30; CTD; 1 papers
- JUNB (JunB proto-oncogene, AP-1 transcription factor subunit): score 0.30; CTD; 1 papers
- JUND (JunD proto-oncogene, AP-1 transcription factor subunit): score 0.30; CTD; 1 papers
- KCNMA1 (potassium calcium-activated channel subfamily M alpha 1): score 0.30; CTD; 1 papers
- LAMP2 (lysosome associated membrane protein 2): score 0.30; CTD; 1 papers
- MEF2C (myocyte enhancer factor 2C): score 0.30; CTD; 1 papers
- NGF (nerve growth factor): score 0.30; CTD; 2 papers
- NOS1 (nitric oxide synthase 1): score 0.30; CTD; 1 papers
- NOS2 (nitric oxide synthase 2): score 0.30; CTD; 1 papers
- NTF3 (neurotrophin 3): score 0.30; CTD; 1 papers
- NTRK2 (neurotrophic receptor tyrosine kinase 2): score 0.30; CTD; 2 papers
- NTRK3 (neurotrophic receptor tyrosine kinase 3): score 0.30; CTD; 1 papers
- EIF2AK2 (eukaryotic translation initiation factor 2 alpha kinase 2): score 0.30; CTD; 1 papers
- PTGS2 (prostaglandin-endoperoxide synthase 2): score 0.30; CTD; 1 papers
- RET (ret proto-oncogene): score 0.30; CTD; 1 papers
- SCN8A (sodium voltage-gated channel alpha subunit 8): score 0.30; CTD; 1 papers
- CCL2 (C-C motif chemokine ligand 2): score 0.30; CTD; 2 papers
- CCL3 (C-C motif chemokine ligand 3): score 0.30; CTD; 1 papers
- SLC8A1 (solute carrier family 8 member A1): score 0.30; CTD; 1 papers
- SLC8A3 (solute carrier family 8 member A3): score 0.30; CTD; 1 papers
- SNTA1 (syntrophin alpha 1): score 0.30; CTD; 1 papers
- SRC (SRC proto-oncogene, non-receptor tyrosine kinase): score 0.30; CTD; 1 papers
- SSTR1 (somatostatin receptor 1): score 0.30; CTD; 1 papers
- SSTR2 (somatostatin receptor 2): score 0.30; CTD; 1 papers
- SSTR3 (somatostatin receptor 3): score 0.30; CTD; 1 papers
- SSTR4 (somatostatin receptor 4): score 0.30; CTD; 1 papers
- SSTR5 (somatostatin receptor 5): score 0.30; CTD; 1 papers
- TNF (tumor necrosis factor): score 0.30; CTD; 1 papers
- VEGFA (vascular endothelial growth factor A): score 0.30; CTD; 1 papers
- PDXK (pyridoxal kinase): score 0.30; CTD; 1 papers
- KCNK5 (potassium two pore domain channel subfamily K member 5): score 0.30; CTD; 1 papers
- BECN1 (beclin 1): score 0.30; CTD; 1 papers
- EIF2AK3 (eukaryotic translation initiation factor 2 alpha kinase 3): score 0.30; CTD; 1 papers
- CCR9 (C-C motif chemokine receptor 9): score 0.30; CTD; 1 papers
- PNPO (pyridoxamine 5'-phosphate oxidase): score 0.30; CTD; 1 papers
- SLC12A5 (solute carrier family 12 member 5): score 0.30; CTD; 1 papers
- CCR2 (C-C motif chemokine receptor 2): score 0.30; CTD; 2 papers
